hsa-miR-212
Homo sapiens, Harmonizome dataset TargetScan Predicted Nonconserved microRNA Targets

Link: http://www.targetscan.org/cgi-bin/targetscan/vert_70/targetscan.cgi?mirg=hsa-miR-212
Set type: microRNA
Association: target gene-microRNA associations predicted using nonconserved miRNA seed sequences
Measurement: association by computational motif search

Genes (361):
METTL25, ZNG1C, ZNG1B, DDX23, ZNG1A, NVL, NFE2L2, NDUFAF6, SKAP2, PSMD12, MANEA, MELK, ASF1A, ZYG11A, FAM227A, ALKAL1, MCOLN3, ZNG1E, ZNG1F, SLBP, MUC13, TMEM50B, SOD2, C22orf39, RHOQ,
TLCD5, SEC14L2, TJP2, EFCAB9, WDR5B, WDCP, CCDC169, FANK1, MTFR2, MTMR1, LOC100507462, LEKR1, MFSD11, VDAC2, RPL31, PAM, CUL4B, KRTAP4-1, FAM184A, ENPP4, NAXE, SLC20A1, NDUFA5, MACIR, PNKD,
SLC25A20, C8A, GABRG1, CYP2U1, TECPR2, EDNRA, COA5, INPP5K, PGM5, ACAD9, DDX47, TMEM87A, PBDC1, PRAMEF1, NOVA1, CCDC34, ZNF451, PPM1K, CDKL4, CCDC179, KCTD14, RNASEH2B, GPHRA, GPHRB, MIS12,
SDCBP, AHCY, NIPSNAP2, TSPAN6, TMEM41B, EFEMP2, POGZ, DYRK4, MRM2, HRNR, CASP7, SDF2, HEXB, HAVCR2, PKD1L1, NR2C2, KRAS, PABPC1L2A, PCDH15, NLN, RAD21, SCCPDH, ZNF678, SEMA3D, SHOX,
PPRC1, LIMS1, IVNS1ABP, PHF12, PANX1, SETDB2, PRR5L, ZFP3, NAT10, IQCH, PWWP2A, NEUROD4, CCDC73, NOXRED1, BMPER, TXLNA, ITCH, SLC12A1, TGFB2, SYN2, WDR7, NCKAP5, ACP1, MSL3, LGR4,
SEMA4A, SEPTIN8, FCRL4, PSMA5, USH2A, UGT2A3, YIPF5, TC2N, ZNF133, KMT5B, COL11A1, SEPSECS, PGAP4, RUBCNL, CACNB1, GLIPR1, LRRC10, MX2, GMFB, MTF2, SIRT1, PKN3, CNIH1, MPEG1, CCSER1,
FOLR2, SNX7, SURF6, EPB41L5, ZNF507, SLC7A1, KCTD15, CLDN16, SLC6A2, SLCO4C1, RRS1, LYN, TRNAU1AP, PRP4K, RUFY3, SLC38A10, ARGFX, VPS35L, GAL3ST4, BCL10, NCAM2, TIA1, MRPL43, PEX2, MIA3,
MTMR6, PACRG, PSMA2, PRR15L, MSI2, EPN2, SEC24A, MAGI3, GMNN, DCBLD2, STAT4, LCK, PIGK, CNTNAP3, CSF1, CABLES1, EEF1AKMT2, DDO, ETFBKMT, PLLP, LRRC2, RALGAPB, NET1, SMOC2, FUBP1,
HCFC2, PNN, CC2D2A, EID2B, WT1, ADAMTSL1, PRAME, SOSTDC1, COPS9, DCAF10, CENPQ, ERLEC1, EXOC2, SRSF8, DCAF13, APLP2, MIPOL1, PRKAG2, IMPG1, KLK2, RNF4, SLC1A3, PRKD3, PPP1R1C, CPAP,
FAM81A, TEX11, NTF3, PLXDC1, CDC42EP3, AGTPBP1, GPBP1, RPL37, CSN1S1, BAAT, ST6GALNAC3, CEP78, ZNF695, TK2, GXYLT2, SPATS1, KDSR, L3HYPDH, ARMC8, POLD3, CD300LF, PFAS, STXBP1, PELI3, LOX,
ORC4, ZNF322P1, STMN1, ZNF280C, SLC1A4, BLCAP, SPPL3, FAM199X, C9orf72, PARP11, CCN3, DGKE, RPGR, ANP32E, PRDM15, CBLL1, ZC3H8, CAPSL, PTPN4, UPK1B, PARPBP, HLA-DPB1, ANXA4, FAM76B, PBOV1,
DNAH5, TMEFF1, ABCA12, CGGBP1, PSMD1, CFAP206, MYO18B, FAM13C, TM4SF18, ARID1B, ADGRL3, C3orf62, USP10, BCORL1, MAOA, DROSHA, CHRNA3, DNTT, MYB, GHSR, CCNG1, MSANTD3-TMEFF1, NKTR, CNTNAP3B, TOMM22,
TGFBI, FGL2, FABP2, RAB18, DOT1L, LRRC58, WTAP, ZFP91, NEIL2, HNRNPM, FMN1, SRP72, ANO5, PLA2G12A, UBAC1, ZNF236, HIRA, ARB2A, AZIN1, FBXO9, ZNF229, CRACDL, ZNF605, ATP10D, ZNF831,
ALKBH4, ZFAND5, DNAJB14, PCTP, KCNK2, ZWINT, ST8SIA2, ARID4B, ACAD11, GHR, CFLAR, IER3IP1, PTGS2, CHM, ALKBH8, GABPB1, FOXE1, NEDD9, MYOZ2, GOLGA6L1, PDE5A, KLRC4-KLRK1, ZNF117, DDX5, INSM2,
GOLGA6L6, KLRK1, ORC6, ERBIN, CD59, CEP120, ARNT, FBXW2, PLP1, PIGW, NSD2
